Organism: Arabidopsis thaliana
Source: Gene Ontology annotations
Aspect: biological process
Evidence codes: IBA biological aspect of ancestor

Genes annotated directly: involved in, IBA (5):
AT4G23895 AT4G23900 NDPK1 NDPK2 NDPK3

Further genes annotated to more specific terms (47):
- AT4G02120 (CTP synthase family protein)
- AT4G20320 (CTP synthase family protein)
- emb2742 (CTP synthase family protein)
- UKL2 (uridine kinase-like 2)
- atpF (ATP synthase CF0 B subunit)
- AT3G18680 (Amino acid kinase family protein)
- ATPD (F-type H+-transporting ATPase subunit delta)
- UKL3 (uridine kinase-like 3)
- atpB (ATP synthase CF1 beta subunit)
- AT5G08690 (ATP synthase alpha/beta family protein)
- ATPC2 (ATPase, F1 complex, gamma subunit protein)
- atpI (ATP synthase CF0 A subunit)
- AT1G17410 (Nucleoside diphosphate kinase family protein)
- AT1G79470 (Aldolase-type TIM barrel family protein)
- AT1G51650 (ATP synthase epsilon chain)
- atpH (ATP synthase CF0 C subunit)
- atpA (ATP synthase CF1 alpha subunit)
- AT5G47030 (ATPase, F1 complex, delta/epsilon subunit)
- atpE (ATP synthase CF1 epsilon subunit)
- VHA-A2 (vacuolar proton ATPase A2)
- ATP4
- AT2G34890 (CTP synthase family protein)
- AT1G16350 (Aldolase-type TIM barrel family protein)
- AT4G29480 (Mitochondrial ATP synthase subunit G protein)
- ATP3 (gamma subunit of Mt ATP synthase)
- VHA-A3 (vacuolar proton ATPase A3)
- UK/UPRT1 (uridine kinase/uracil phosphoribosyltransferase 1)
- AT5G08680 (ATP synthase alpha/beta family protein)
- PDE334 (ATPase, F0 complex, subunit B/B', bacterial/chloroplast)
- AT2G07741 (ATPase, F0 complex, subunit A protein)
- atp1 (ATPase subunit 1)
- AtMg00040
- atp6-2
- AT2G07698 (ATPase, F1 complex, alpha subunit protein)
- ATP6-1
- ATPC1 (ATPase, F1 complex, gamma subunit protein)
- atp9 (ATPase subunit 9)
- AT4G00895 (ATPase, F1 complex, OSCP/delta subunit protein)
- UKL4 (uridine kinase-like 4)
- AT5G08670 (ATP synthase alpha/beta family protein)
- ATPQ (ATP synthase D chain)
- UKL5 (uridine kinase-like 5)
- AT2G19680 (Mitochondrial ATP synthase subunit G protein)
- VMA10 (vacuolar membrane ATPase 10)
- AT4G26210 (Mitochondrial ATP synthase subunit G protein)
- AT1G30820 (CTP synthase family protein)
- ATP5 (delta subunit of Mt ATP synthase)

GO term: nucleoside triphosphate biosynthetic process
The chemical reactions and pathways resulting in the formation of a nucleoside triphosphate, a compound consisting of a nucleobase linked to a deoxyribose or ribose sugar esterified with triphosphate on the sugar.
Identifier: GO:0009142
Synonyms: nucleoside triphosphate anabolism; nucleoside triphosphate biosynthesis; nucleoside triphosphate formation; nucleoside triphosphate synthesis
Parent terms: is a biosynthetic process; is a nucleoside triphosphate metabolic process
Child terms with annotated genes: GTP biosynthetic process (8); UTP biosynthetic process (6); CTP biosynthetic process (17); ATP biosynthetic process (33)
